Therapeutic Target Database, literature-reported target

Drugs by highest clinical status
Investigative: N-bis-(3-phenyl-propyl)9-oxo-fluorene-2,7-diamide (inhibitor); GPI 18214 (inhibitor)

Function: Poly(ADP-ribose) glycohydrolase that degrades poly(ADP-ribose) by hydrolyzing the ribose-ribose bonds present in poly(ADP-ribose). PARG acts both as an endo- and exoglycosidase, releasing poly(ADP-ribose) of different length as well as ADP-ribose monomers. It is however unable to cleave the ester bond between the terminal ADP-ribose and ADP-ribosylated residues, leaving proteins that are mono-ADP-ribosylated. Poly(ADP-ribose) is synthesized after DNA damage is only present transiently and is rapidly degraded by PARG. Required to prevent detrimental accumulation of poly(ADP-ribose) upon prolonged replicative stress, while it is not required for recovery from transient replicative stress. Required for retinoid acid-dependent gene transactivation, probably by removing poly(ADP-ribose) from histone demethylase KDM4D, allowing chromatin derepression at RAR-dependent gene promoters. Involved in the synthesis of ATP in the nucleus, together with PARP1, NMNAT1 and NUDT5. Nuclear ATP generation is required for extensive chromatin remodeling events that are energy-consuming.
EC number: EC 3.2.1.143
Class: Glycosylase
Synonyms: Poly(ADP-ribose) glycohydrolase
Gene: PARG
Target: Poly [ADP-ribose] glycohydrolase (PARG)
